Organism: Arabidopsis thaliana
Source: Gene Ontology annotations
Aspect: biological process
Evidence codes: IMP mutant phenotype

Genes annotated directly (1):
- STOP1 (C2H2 and C2HC zinc fingers superfamily protein): acts upstream of or within, IMP PMID:30882866

Further genes annotated to more specific terms (242):
AT5G58120, ADH1, PP2-A11, SGT1A, FBA6, PHI-1, AT2G36580, AT4G33560, MAPKKK13, SPX2, ERF4, AT5G20790, AT2G44800, FMO1, PFK3, AT1G65490, ERD15, AT1G33055, AT4G30380, AT5G35735, HSP17.6II, AT3G24715, AT1G66090, RMA3, AUF2,
AT1G13360, CYP81F2, CZF1, AT3G04640, RBOHD, WRKY70, RAV1, AT3G10020, AT4G24160, AT3G07350, AT5G19120, AT1G26410, AT-HSFB2B, AT3G03670, AT1G59860, GAE1, AT3G10040, ARI12, AT1G72910, BCB, PI4K GAMMA 4, ATAF1, PME1, AT1G66880, SPX1,
AT1G72940, NUDT4, AT4G33070, CBP60G, PER4, AT1G19530, AT4G19520, NAC102, TCH4, SUS4, DIC2, EXL2, AT1G26380, AT1G50740, SRO5, AT2G14247, DOGT1, AT2G25735, AT3G03280, AT1G68620, PAP1, CML38, PERK9, AT5G44730, AT3G27220,
AT3G46080, AT4G30370, ASP2, MEE14, AT3G03270, BPS3, EBP, AT2G26190, AT1G72430, ZAT7, DREB2A, PBP1, AT5G42200, AT3G52800, AGC2-1, AT1G54050, ACBP3, AT1G78850, RTFL12, AT2G18670, AT4G32480, AT1G30720, AT4G27280, GA2OX2, SRO4,
FBS1, AT2G32210, AT1G26270, MBF1C, AT5G42050, GILP, AT1G23710, STZ, AT1G02360, HSFA2, CNI1, AT1G21550, AT3G06435, AT5G66650, TEM1, ATHSP22.0, CML37, AT3G14100, XTH18, TIL, WRKY46, AT1G03220, CP12-3, FTM1, NHL3,
AT1G19020, AT5G03380, MES10, SUS1, UCP5, AT5G65207, AT2G36220, AT3G13310, S6K2, AT1G15010, SCL13, ETR2, OPR1, AT1G07135, AT2G41090, RHL41, SRG3, PS2, AT5G37670, AT4G24110, MKK9, AT3G55790, PROPEP3, AlaAT1, AT1G76600,
FLOT1, AT1G72920, STY46, HSPRO2, AT4G34150, AT2G32200, AT2G23270, AT1G59660, UGT73B3, AT5G54940, AT1G72900, AT1G53620, AT5G57510, ERD5, AT1G66180, AT4G27450, RHA2B, AT1G32928, AT5G39890, AT1G74940, AT2G33585, HSP101, AT5G19230, BBX29, HSP17.6A,
AT1G07400, AT1G67360, AT1G10140, RAV2, AT4G27657, DMR6, TIP, AT1G18490, AT1G68670, AT1G14200, AT1G07870, DIN10, GSTF8, AT3G56880, AT5G45630, AT2G42670, AT1G78070, SZF1, AT5G15120, ACR7, LBD41, CBSX5, CYP82C2, AT5G66985, AT5G19240,
CAMBP25, PBS3, WRKY22, AT1G66080, ERF73, GID1A, PLA2A, AT4G19880, AT4G20860, CP12-2, HSP17.4, AT5G47060, ERF71, PDC2, AT4G37710, AT1G14550, AT3G02555, GDPD2, PSK4, CRL1, AT1G26800, AT3G58670, AT3G23170, AT3G22550, AT1G76640,
CYP707A3, SRC2, NUDT7, HRS1, AT1G57630, TCH3, AT1G69890, SERK4, BTS, AT3G60520, AT5G63130, AT4G29780, AT4G10265, AT1G25550, UKL3, ZAT6, HB1

GO term: cellular response to oxygen levels
Any process that results in a change in state or activity of a cell (in terms of movement, secretion, enzyme production, gene expression, etc.) as a result of a stimulus reflecting the presence, absence, or concentration of oxygen.
Identifier: GO:0071453
Parent terms: is a response to oxygen levels; is a cellular response to chemical stimulus
Child terms with annotated genes: cellular response to decreased oxygen levels (242)
